# hypothalamus cell migration

Organism: Bos taurus
Source: Gene Ontology annotations
Aspect: biological process
Evidence codes: IEA electronic annotation; ISS sequence or structural similarity

The directed movement of a cell into the hypothalamus region of the forebrain.

Genes annotated directly (1):
- FOXB1 (forkhead box B1): involved in, ISS; IEA

Further genes annotated to more specific terms (4):
NRP2, PLXNA1, PLXNA3, SEMA3E

Identifier: GO:0021855
Parent terms: is a cell migration; part of hypothalamus development
Child terms with annotated genes: hypothalamic tangential migration using cell-axon interactions (4)
